PMC6856008 F6
Homo sapiens, Enrichr library PFOCR Pathways 2023

Study: PMC6856008
Set type: genes read from a pathway figure of a published paper
Resource: https://pfocr.wikipathways.org/

Genes (35):
VEGFA, SOS1, CXXC4, LAMC1, NTRK2, SYK, AKT2, MCL1, AKT3, NFATC4, LYN, FGFR1, ZNRF3, RELA, IGF1R, TLR4, FZD4, BAMBI, XIAP, GNG11, PTEN, YWHAZ, IL7R, TIRAP, PLCG2,
WNT7B, BCL10, MAPK10, LBP, WNT8B, APC, MDM2, F2R, TNR, TRAF1
